Duxf3 (double homeobox family member 3)
Mus musculus, DoRothEA, low-confidence levels D and E

Confidence scale: A (highest, curated) to E (lowest, predicted from motifs or co-expression)

Confidence E, positive mode of regulation (388):
Sarm1, Prdm9, Tdrd5, Stag3, Cenpf, Serpinb12, Tchh, Prrc1, Elavl4, Gal3st1, Slc44a4, Retnlb, Cep164, Eapp, Otud4, Fam171a2, Nlrc4, Septin11, Tgm1, Hbb-y, H2-Q5, Ttll1, Ap5b1, Pdzk1ip1, Uba1,
Krtap5-2, Rcc1l, Pelo, Or1q1, BC005537, Pprc1, Syce1, Klhl34, Tfdp2, Cps1, Kcnt2, Atp6v1g3, Phospho1, Clrn3, Cep126, Farsb, Zfp719, Slc36a4, Epha1, Gda, Nek8, Tfip11, Ap1s2, Abcc1, Hs3st3a1,
Krtap10-4, Tcn2, Tuba1b, Tbc1d22a, Asxl1, Zfp386, Gpr108, Tnfsf8, Kank1, Zfp30, Ermap, Lcorl, Tnrc6a, Ncor2, Cert1, Sec14l3, Lim2, Foxj1, Acadvl, Arhgdia, Pcm1, Hps1, Mbd1, Ciz1, Bdp1,
Anks1b, Lrit1, P2rx6, Fgfbp1, Oxnad1, Gsg1, Krtap12-1, Adgrd1, Prcd, Xpo1, Acsf2, Ubfd1, Wdr64, Trem2, Dnajc14, Zfp94, Habp4, Dock11, Tefm, Sorbs3, Actbl2, Phf20l1, Rimbp2, Gcnt1, Atp11b,
Washc1, Reps2, Msln, Tars3, Tnik, Il11ra1, Igdcc3, Supt5, Secisbp2, Nr2e1, Mcam, Mcm4, Rasgef1c, Efs, Aqr, Lifr, Smg1, Slc35a1, Opa3, Tpm4, Sdcbp2, Garre1, Il16, Zfp385a, Bnc1,
Faf2, Med29, Nadk, Satb2, Sin3b, Gdnf, Mip, Wdpcp, Mkrn2, Lancl1, Guk1, Sufu, Tep1, Golgb1, Sh3pxd2b, Gng11, Rab13, Abcc3, Mpdz, Fat4, Nrl, Trpm1, Sema5a, Rnf212b, Trmt10a,
Camkmt, Ccdc85a, Ephb3, Prph, Ppp1r1a, Ascl5, Il11ra2, Npff, Ikzf5, Aldh3a1, Tmem268, Creb3, Pcsk1, Ndrg2, Bckdha, Atp2a1, Castor1, Glyctk, Cdh9, Tnrc6b, Ell3, Cd82, Zdhhc3, Osbpl10, Exoc1,
Cep63, Slain1, Sucnr1, Klb, Stk32c, Sec14l4, Oga, Aldoc, Dcaf10, Txnrd2, Cntnap1, Sfxn5, Th, Iqck, Hypk, Gabra1, Arhgef7, Il19, Baalc, Ddx60, Commd7, Mtx3, Hnrnpa3, Setd5, Zdhhc12,
Ccdc182, 4933412E24Rik, Copb2, Podnl1, Usp18, Eif1b, Tm9sf1, Tmcc2, Scrn3, Serinc4, Zfp141, Ankrd13b, Gad1, Serpinb10, Ccr10, Wnk4, Mbd3l1, Srgap2, Scube3, Dnmt3l, Rab26, Neb, Pcdhga6, Msh3, Pigt,
Serping1, Alg10, Sox14, Cabp4, Fhip2b, Hoxc5, Tnpo2, Kctd2, Ipmk, Adamtsl1, Prom1, Bbof1, Qser1, Mcm8, Sdr39u1, Vps13b, Hlf, Slc16a14, Esyt1, Gria1, S100pbp, Camk2a, Usp42, Eri3, Acin1,
Nr1i3, Me3, Gpr63, Ssbp2, Tmem183a, Ccnd2, 8030474K03Rik, Ccdc88b, Ralgapa1, Ubl7, Ndst1, Hkdc1, Sbf2, Psmb10, Comt, Rpl7, Mpv17, Rs1, Hmx3, Tas2r131, Lgr6, Pex5, Thrb, Hectd3, Gtf2ird1,
Cacna1f, Oaz3, Alms1, Fam111a, Tcf4, BC016579, Clic1, Psme3, H2-T13, Arap3, Retnlg, Stat4, Cpped1, Npy1r, Gpr50, Mrpl22, Ctsg, Mall, Slain2, Enox1, Pde4a, Pgp, 2300002M23Rik, Paqr4, Tmem120a,
Mycn, Tbc1d31, Slc68a1, Ammecr1, Orc6, Ercc4, Pdzd2, Or4k2, Gabra4, Rasal3, Krtap10-10, Tmem217, Urod, C2cd2, Kel, Aqp1, Astl, Hmgcs2, Sf1, Rnf19a, Hoxa3, Gtf2f1, Lap3, Dhx32, Rdh10,
Cnpy1, Mecr, Pla2g7, Fat2, Ifitm10, Retnla, Gprin3, Taf8, Cdc7, Zic4, Ythdc1, Ppip5k1, Exosc5, Lca5l, D430041D05Rik, Slc35f2, Klk6, Galr1, Nop9, Git1, Scaf11, Malsu1, Pus1, Copz1, Clic6,
Sema3b, B020011L13Rik, Plekhb2, Rgs6, Gnas, Phyhipl, Cirsr, Cisd1, Atf7, Mb, Mroh7, F11r, Ubxn11, Gpr137, Cdkn2b, Gpsm3, Kcne1, Itga9, Dstyk, Necab1, Gal, Csf2ra, Numa1, Slc25a31, Alpk2,
Nlrc3, Pak1ip1, Timm9, Sirt2, 2700049A03Rik, Cflar, Tuba4a, Itga1, Cand1, Spg21, Dzip3, Anxa10, Tstd1
